Organism: Homo sapiens
Source: miEAA, miRTarBase mature

microRNAs (25):
hsa-miR-3666, hsa-miR-301b-3p, hsa-miR-130b-3p, hsa-miR-495-3p, hsa-miR-454-3p, hsa-miR-301a-3p, hsa-miR-7-1-3p, hsa-miR-4668-3p, hsa-miR-4295, hsa-miR-519b-3p, hsa-miR-8066, hsa-miR-224-5p, hsa-miR-519c-3p, hsa-miR-5688, hsa-miR-551b-5p, hsa-miR-7-2-3p, hsa-miR-4698, hsa-miR-633, hsa-miR-95-5p, hsa-miR-6513-3p, hsa-miR-8063, hsa-miR-302c-5p, hsa-miR-130a-3p, hsa-miR-519a-3p, hsa-miR-106a-3p

microRNA set: MOCS2
